TG(18:1(11Z)/15:0/20:3(5Z,8Z,11Z))
Homo sapiens, Harmonizome dataset HMDB Metabolites of Enzymes

Link: http://www.hmdb.ca/metabolites/HMDB49096
Set type: metabolite
Association: protein-metabolite associations by manual literature curation
Measurement: association by literature curation

Genes (34):
PNLIP, MOGAT2, APOA4, LIPG, CPT2, PNPLA4, CES1, APOA1, MTTP, LIPF, CETP, PNPLA3, PNLIPRP2, APOA5, LIPA, P4HB, LPL, APOB, LIPE, DGAT2, DGAT1, APOC3, PNLIPRP1, LIPC, CEL,
MOGAT3, MGLL, MOGAT1, SLC27A1, CPT1A, APOE, CPT1B, CD36, PLB1
